Organism: Homo sapiens
Source: miEAA, GO Annotations indirect mature

microRNAs (600):
hsa-miR-4795-3p, hsa-miR-1278, hsa-miR-6798-5p, hsa-miR-103b, hsa-miR-6088, hsa-miR-9500, hsa-miR-126-3p, hsa-miR-106b-5p, hsa-miR-20a-5p, hsa-miR-3175, hsa-miR-3614-5p, hsa-miR-4764-5p, hsa-miR-3129-5p, hsa-miR-1179, hsa-miR-3686, hsa-miR-3180-3p, hsa-miR-1299, hsa-miR-6734-3p, hsa-miR-7106-5p, hsa-miR-6790-3p, hsa-miR-346, hsa-miR-8064, hsa-miR-3143, hsa-miR-5700, hsa-miR-5585-3p,
hsa-miR-7156-5p, hsa-miR-5697, hsa-miR-4279, hsa-miR-940, hsa-miR-181c-5p, hsa-miR-425-3p, hsa-miR-6857-3p, hsa-miR-6774-3p, hsa-miR-4264, hsa-miR-1229-3p, hsa-miR-6081, hsa-miR-376b-3p, hsa-miR-548as-5p, hsa-miR-3179, hsa-miR-4667-3p, hsa-miR-497-5p, hsa-miR-4269, hsa-miR-6715b-5p, hsa-miR-6514-5p, hsa-miR-4726-3p, hsa-miR-301b-5p, hsa-miR-1827, hsa-miR-1185-1-3p, hsa-miR-4466, hsa-miR-363-5p,
hsa-miR-361-3p, hsa-miR-548ak, hsa-miR-3650, hsa-miR-6840-3p, hsa-miR-4786-3p, hsa-miR-1976, hsa-miR-2116-3p, hsa-miR-4447, hsa-miR-4745-5p, hsa-miR-6766-5p, hsa-miR-548au-5p, hsa-miR-532-5p, hsa-miR-548bb-5p, hsa-miR-4790-3p, hsa-miR-6740-3p, hsa-miR-6862-5p, hsa-miR-6888-5p, hsa-miR-6731-5p, hsa-miR-432-3p, hsa-miR-6735-3p, hsa-miR-96-5p, hsa-miR-27a-3p, hsa-miR-6853-3p, hsa-miR-378g, hsa-miR-7162-5p,
hsa-miR-4273, hsa-miR-5680, hsa-miR-373-3p, hsa-miR-3154, hsa-miR-625-5p, hsa-miR-6780a-5p, hsa-miR-1275, hsa-miR-1910-3p, hsa-miR-3622b-3p, hsa-miR-6086, hsa-miR-4465, hsa-miR-6888-3p, hsa-miR-6887-3p, hsa-miR-4708-5p, hsa-miR-4743-5p, hsa-miR-126-5p, hsa-miR-4685-3p, hsa-miR-548o-5p, hsa-miR-663b, hsa-miR-6843-3p, hsa-miR-3136-5p, hsa-miR-1252-5p, hsa-miR-5692b, hsa-miR-340-3p, hsa-miR-3667-5p,
hsa-miR-3187-5p, hsa-miR-302c-5p, hsa-miR-7851-3p, hsa-miR-6799-5p, hsa-miR-16-5p, hsa-miR-6860, hsa-miR-4763-3p, hsa-miR-4728-5p, hsa-miR-548aq-5p, hsa-miR-372-3p, hsa-miR-6077, hsa-miR-650, hsa-miR-4524a-5p, hsa-miR-20b-5p, hsa-miR-3934-5p, hsa-miR-3692-3p, hsa-miR-5589-3p, hsa-miR-498-5p, hsa-miR-1324, hsa-miR-31-5p, hsa-miR-6842-5p, hsa-miR-4468, hsa-miR-3196, hsa-miR-3180, hsa-miR-329-5p,
hsa-let-7f-2-3p, hsa-miR-4446-5p, hsa-miR-149-5p, hsa-miR-4285, hsa-miR-603, hsa-miR-6069, hsa-miR-100-3p, hsa-miR-302c-3p, hsa-miR-586, hsa-miR-323a-5p, hsa-miR-548ao-5p, hsa-miR-4771, hsa-miR-4534, hsa-miR-6870-5p, hsa-miR-4482-3p, hsa-miR-922, hsa-miR-504-3p, hsa-miR-92a-2-5p, hsa-miR-181b-5p, hsa-miR-5001-5p, hsa-miR-6818-3p, hsa-miR-421, hsa-miR-542-3p, hsa-miR-548c-3p, hsa-miR-7151-5p,
hsa-miR-520a-5p, hsa-miR-4537, hsa-miR-5194, hsa-miR-4498, hsa-miR-199b-3p, hsa-miR-636, hsa-miR-3127-5p, hsa-miR-23b-5p, hsa-miR-6811-3p, hsa-miR-4481, hsa-miR-194-3p, hsa-miR-149-3p, hsa-miR-1285-3p, hsa-miR-3177-3p, hsa-miR-769-5p, hsa-miR-182-5p, hsa-miR-181d-5p, hsa-miR-3688-3p, hsa-miR-3648, hsa-miR-26a-5p, hsa-miR-1537-3p, hsa-miR-6829-3p, hsa-miR-627-3p, hsa-miR-516b-3p, hsa-miR-6772-5p,
hsa-miR-29a-3p, hsa-miR-3190-3p, hsa-miR-146a-3p, hsa-miR-4645-3p, hsa-miR-6816-5p, hsa-miR-4495, hsa-miR-1293, hsa-miR-18a-3p, hsa-miR-22-3p, hsa-miR-944, hsa-miR-1228-3p, hsa-miR-548ad-5p, hsa-miR-365b-3p, hsa-miR-6506-5p, hsa-miR-8054, hsa-miR-493-5p, hsa-miR-3613-3p, hsa-miR-6500-3p, hsa-miR-4512, hsa-miR-4494, hsa-miR-140-3p, hsa-miR-362-3p, hsa-miR-127-5p, hsa-miR-195-5p, hsa-miR-5189-5p,
hsa-miR-3184-3p, hsa-miR-3941, hsa-miR-6827-3p, hsa-miR-6776-5p, hsa-miR-4446-3p, hsa-miR-224-3p, hsa-miR-2117, hsa-miR-5196-5p, hsa-miR-4483, hsa-miR-3136-3p, hsa-miR-4516, hsa-miR-455-3p, hsa-miR-3124-3p, hsa-miR-936, hsa-miR-6793-5p, hsa-miR-4766-5p, hsa-miR-6832-3p, hsa-miR-425-5p, hsa-miR-423-5p, hsa-miR-17-3p, hsa-miR-130b-3p, hsa-miR-27b-3p, hsa-miR-630, hsa-miR-520g-3p, hsa-miR-548ab,
hsa-miR-320b, hsa-miR-8071, hsa-miR-4485-5p, hsa-miR-15a-5p, hsa-miR-6760-5p, hsa-miR-15b-5p, hsa-miR-3152-5p, hsa-miR-7111-5p, hsa-miR-4743-3p, hsa-miR-744-5p, hsa-miR-548av-5p, hsa-miR-6779-5p, hsa-miR-3609, hsa-miR-23a-5p, hsa-miR-6083, hsa-miR-3978, hsa-miR-671-5p, hsa-miR-651-3p, hsa-miR-4632-3p, hsa-miR-4796-3p, hsa-miR-1273h-3p, hsa-miR-424-5p, hsa-miR-6847-3p, hsa-miR-365a-3p, hsa-miR-548av-3p,
hsa-miR-4665-5p, hsa-miR-4714-5p, hsa-miR-513a-5p, hsa-miR-569, hsa-miR-9-5p, hsa-miR-302d-3p, hsa-miR-548ar-5p, hsa-miR-129-5p, hsa-miR-4311, hsa-miR-3657, hsa-miR-6830-5p, hsa-miR-1297, hsa-miR-564, hsa-miR-6836-3p, hsa-miR-522-3p, hsa-miR-142-5p, hsa-miR-485-5p, hsa-miR-4782-5p, hsa-miR-6851-5p, hsa-miR-4775, hsa-miR-21-5p, hsa-miR-4284, hsa-miR-4524a-3p, hsa-miR-1304-3p, hsa-miR-6838-5p,
hsa-miR-106a-5p, hsa-miR-330-3p, hsa-miR-548i, hsa-miR-5585-5p, hsa-miR-4328, hsa-miR-4765, hsa-miR-497-3p, hsa-miR-214-5p, hsa-miR-520f-3p, hsa-miR-512-3p, hsa-miR-764, hsa-miR-6738-5p, hsa-miR-4504, hsa-miR-4525, hsa-miR-3689c, hsa-miR-4492, hsa-miR-5698, hsa-miR-221-3p, hsa-miR-181a-5p, hsa-miR-6887-5p, hsa-miR-3677-5p, hsa-miR-612, hsa-miR-6828-5p, hsa-miR-6761-5p, hsa-miR-5706,
hsa-miR-877-3p, hsa-miR-3134, hsa-miR-6756-5p, hsa-miR-375-3p, hsa-miR-4324, hsa-miR-182-3p, hsa-miR-4317, hsa-miR-1908-3p, hsa-miR-5011-5p, hsa-miR-548a-5p, hsa-miR-5692a, hsa-miR-4770, hsa-miR-122-5p, hsa-miR-222-3p, hsa-miR-4797-3p, hsa-miR-520a-3p, hsa-miR-590-5p, hsa-miR-6882-5p, hsa-miR-4802-5p, hsa-miR-619-5p, hsa-miR-6814-5p, hsa-miR-4455, hsa-miR-548k, hsa-miR-6764-5p, hsa-miR-548t-3p,
hsa-miR-4713-5p, hsa-miR-302a-3p, hsa-miR-6865-3p, hsa-miR-2861, hsa-miR-525-5p, hsa-miR-548am-5p, hsa-miR-6820-5p, hsa-miR-2681-5p, hsa-miR-1914-3p, hsa-miR-6883-5p, hsa-miR-6778-3p, hsa-miR-6890-3p, hsa-miR-4747-5p, hsa-miR-4275, hsa-miR-548ax, hsa-miR-597-3p, hsa-miR-526b-3p, hsa-miR-6129, hsa-miR-383-3p, hsa-miR-6511a-5p, hsa-miR-1245b-3p, hsa-miR-6741-3p, hsa-miR-6795-5p, hsa-miR-4501, hsa-miR-3689b-3p,
hsa-miR-621, hsa-miR-7114-5p, hsa-miR-514a-5p, hsa-miR-665, hsa-miR-3689d, hsa-miR-3927-5p, hsa-miR-520e-3p, hsa-miR-3165, hsa-miR-1262, hsa-miR-4722-3p, hsa-miR-197-3p, hsa-miR-4640-3p, hsa-miR-548e-3p, hsa-miR-532-3p, hsa-miR-655-5p, hsa-miR-6791-3p, hsa-miR-4736, hsa-miR-570-3p, hsa-miR-548y, hsa-miR-541-5p, hsa-miR-6823-5p, hsa-miR-8485, hsa-miR-5589-5p, hsa-miR-6512-5p, hsa-miR-1248,
hsa-miR-4772-3p, hsa-miR-26b-3p, hsa-miR-4506, hsa-miR-593-3p, hsa-miR-5701, hsa-miR-548ay-3p, hsa-miR-4668-5p, hsa-miR-6808-5p, hsa-miR-6736-5p, hsa-miR-3612, hsa-miR-4439, hsa-miR-218-5p, hsa-miR-1185-2-3p, hsa-miR-1200, hsa-miR-1273h-5p, hsa-miR-302e, hsa-miR-3166, hsa-miR-548ay-5p, hsa-miR-4694-3p, hsa-miR-7155-3p, hsa-miR-17-5p, hsa-miR-6127, hsa-miR-548ar-3p, hsa-miR-548ah-5p, hsa-miR-615-3p,
hsa-miR-378a-5p, hsa-miR-130a-3p, hsa-miR-24-3p, hsa-let-7b-5p, hsa-miR-143-3p, hsa-miR-4510, hsa-miR-592, hsa-miR-4499, hsa-miR-4429, hsa-miR-520b-3p, hsa-miR-137-3p, hsa-miR-548az-3p, hsa-miR-5089-5p, hsa-miR-548a-3p, hsa-miR-7159-3p, hsa-miR-26b-5p, hsa-miR-6749-3p, hsa-miR-340-5p, hsa-miR-23a-3p, hsa-miR-4714-3p, hsa-miR-605-3p, hsa-miR-6133, hsa-miR-198, hsa-miR-490-3p, hsa-miR-6516-5p,
hsa-miR-1307-3p, hsa-miR-6721-5p, hsa-miR-6770-5p, hsa-miR-4795-5p, hsa-miR-6855-3p, hsa-miR-5787, hsa-miR-8082, hsa-miR-1264, hsa-miR-516b-5p, hsa-miR-4524b-3p, hsa-miR-4253, hsa-miR-320e, hsa-miR-1290, hsa-miR-4287, hsa-miR-4486, hsa-miR-199a-3p, hsa-miR-3646, hsa-miR-98-5p, hsa-miR-548h-5p, hsa-miR-6880-5p, hsa-miR-6773-5p, hsa-miR-93-5p, hsa-miR-6779-3p, hsa-miR-6745, hsa-miR-558,
hsa-miR-4741, hsa-miR-6785-5p, hsa-miR-7108-3p, hsa-miR-26a-1-3p, hsa-miR-6727-3p, hsa-miR-4505, hsa-miR-5692c, hsa-miR-222-5p, hsa-miR-25-5p, hsa-miR-4513, hsa-miR-6747-3p, hsa-miR-326, hsa-miR-3689a-3p, hsa-miR-3691-3p, hsa-miR-548ap-3p, hsa-miR-30b-3p, hsa-miR-7-5p, hsa-miR-4749-3p, hsa-miR-183-5p, hsa-miR-3921, hsa-miR-4675, hsa-miR-3622a-3p, hsa-miR-7843-3p, hsa-miR-516a-3p, hsa-miR-6499-3p,
hsa-miR-4709-3p, hsa-miR-548ae-5p, hsa-miR-548f-3p, hsa-miR-4450, hsa-miR-217-5p, hsa-miR-6807-5p, hsa-miR-548aa, hsa-miR-150-5p, hsa-miR-6078, hsa-miR-548l, hsa-miR-8085, hsa-miR-943, hsa-miR-320c, hsa-miR-6741-5p, hsa-miR-376a-3p, hsa-miR-548j-5p, hsa-miR-155-5p, hsa-miR-6079, hsa-miR-548c-5p, hsa-miR-218-2-3p, hsa-miR-6724-5p, hsa-miR-3185, hsa-miR-2115-5p, hsa-miR-3667-3p, hsa-miR-5681a,
hsa-miR-5703, hsa-miR-548b-5p, hsa-miR-4687-3p, hsa-miR-3160-3p, hsa-miR-3664-5p, hsa-miR-33b-5p, hsa-miR-4524b-5p, hsa-miR-1193, hsa-miR-595, hsa-miR-6769a-5p, hsa-miR-4669, hsa-miR-3908, hsa-miR-6895-3p, hsa-miR-5193, hsa-miR-658, hsa-miR-5590-3p, hsa-miR-561-5p, hsa-miR-30c-5p, hsa-miR-190a-3p, hsa-miR-548at-3p, hsa-miR-559, hsa-miR-4257, hsa-miR-4487, hsa-miR-6130, hsa-miR-186-5p,
hsa-miR-4434, hsa-miR-520c-3p, hsa-miR-1915-3p, hsa-miR-4789-3p, hsa-miR-203a-3p, hsa-miR-3714, hsa-miR-4638-5p, hsa-miR-520d-3p, hsa-miR-2467-3p, hsa-miR-6893-5p, hsa-miR-302b-3p, hsa-miR-6848-3p, hsa-miR-4731-5p, hsa-miR-5582-3p, hsa-miR-223-3p, hsa-miR-5010-5p, hsa-miR-5186, hsa-miR-485-3p, hsa-miR-6857-5p, hsa-miR-103a-3p, hsa-miR-320a-3p, hsa-miR-6734-5p, hsa-miR-4472, hsa-miR-152-5p, hsa-miR-5693,
hsa-miR-1277-5p, hsa-miR-6769b-5p, hsa-miR-5681b, hsa-miR-320d, hsa-miR-4653-5p, hsa-miR-762, hsa-miR-4681, hsa-miR-646, hsa-miR-1207-5p, hsa-miR-377-5p, hsa-miR-548w, hsa-miR-4533, hsa-miR-651-5p, hsa-miR-6883-3p, hsa-miR-519d-3p, hsa-miR-548d-5p, hsa-miR-6134, hsa-miR-4493, hsa-miR-34b-3p, hsa-miR-3665, hsa-miR-329-3p, hsa-miR-3192-5p, hsa-miR-301a-5p, hsa-miR-32-3p, hsa-miR-6758-3p,
hsa-miR-6514-3p, hsa-miR-544b, hsa-miR-520h, hsa-miR-134-3p, hsa-let-7c-5p, hsa-miR-6126, hsa-miR-3163, hsa-miR-3679-3p, hsa-miR-4531, hsa-miR-555, hsa-miR-330-5p, hsa-miR-5088-3p, hsa-miR-4723-5p, hsa-miR-193b-3p, hsa-miR-503-5p, hsa-miR-5092, hsa-miR-548ap-5p, hsa-miR-4701-3p, hsa-miR-186-3p, hsa-miR-609, hsa-miR-1251-3p, hsa-miR-1199-3p, hsa-miR-3184-5p, hsa-miR-335-5p, hsa-miR-675-5p

microRNA set: response to starvation (GO:0042594)
